phosphodiesterase activity, acting on 3'-phosphoglycolate-terminated DNA strands
Rattus norvegicus, Gene Ontology annotations

Catalysis of the hydrolytic removal of phosphoglycolate from the 3'-terminus of a 3'-phosphoglycolate-terminated DNA strand.

Identifier: GO:0090580
Parent terms: is a phosphoric diester hydrolase activity; is a catalytic activity, acting on DNA
Aspect: molecular function
Evidence codes: ISO sequence orthology

Genes annotated directly (1):
- Apex1 (apurinic/apyrimidinic endodeoxyribonuclease 1): enables, ISO
